# DTL

Organism: Homo sapiens
Source: Enrichr library BioPlex 2017
Set type: proteins that physically interact with the named protein or belong to its complex
Resource: http://bioplex.hms.harvard.edu/

Genes (11):
CAMK2D, CARNMT1, CCT3, CCT7, COPS8, DEF8, GATD1, GLMN, PFDN2, TCEAL1, ZNRD2
